Organism: Homo sapiens
Source: Rat Genome Database disease ontology annotations
Evidence codes: IAGP association of genotype and phenotype

Genes annotated directly (1):
- ALX4 (ALX homeobox 4): IAGP from ClinVar; IAGP from ClinVar PMID:19692347; IAGP from ClinVar PMID:25741868 | susceptibility, IAGP from OMIM

Disease: Craniosynostosis 5
Identifier: DOID:9005530
Synonyms: CRS5
Parent terms: is a craniosynostosis
